# positive regulation of parathyroid hormone secretion (GO:2000830)

Organism: Rattus norvegicus
Source: miEAA, GO Annotations indirect mature

microRNAs (1):
rno-miR-214-3p
